Organism: Homo sapiens
Source: DisGeNET, curated associations
Class: Disease or Syndrome

Associated genes (4):
- PAFAH1B1 (platelet activating factor acetylhydrolase 1b regulatory subunit 1): score 0.70; GENOMICS_ENGLAND, ORPHANET; 1 papers
- DCX (doublecortin): score 0.60; CTD, ORPHANET; 0 papers
- EML1 (EMAP like 1): score 0.40; ORPHANET; 1 papers
- MNT (MAX network transcriptional repressor): score 0.30; CTD; 1 papers

Disease: Subcortical Band Heterotopia
UMLS: C1848201
